# protein peptidyl-prolyl isomerization

Organism: Rattus norvegicus
Source: Gene Ontology annotations
Aspect: biological process
Evidence codes: ISS sequence or structural similarity

The modification of a protein by cis-trans isomerization of a proline residue.

Genes annotated directly (2):
- Ppial4d (peptidylprolyl isomerase A (cyclophilin A)-like 4D): involved in, ISS
- Ppia (peptidylprolyl isomerase A): involved in, ISS

Identifier: GO:0000413
Synonyms: protein proline isomerization
Parent terms: is a peptidyl-proline modification
